# ZNF394 (zinc finger protein 394)

Organism: Homo sapiens
Source: ChEA3 tissue library, osteoblast
Content: genes co-expressed with the factor in samples of this tissue

Co-expressed genes (300):
H2BC8, H2AC8, H2AC11, H1-2, H2BC7, RGS9, H3C15, H3C14, H4C1, H3C13, H2BC17, RP4-597J3.1, SPCS1, H3C10, H3C7, GLRX5, AP002962.1, H2AC19, RP11-123C21.3, SUZ12P1, RP11-709A23.2, H4C14, BMP2KL, RP11-8L18.2, RP11-160A9.3,
H3C11, NRSN1, EID3, PPP1R26P1, H3C3, ACAP1, RP11-697N18.1, H4C11, H1-3, PEAK3, H2BC14, H3C2, DNAH14, GIMAP2, H2AC12, H3C1, H4C3, H2AC16, RSRC1, SACK1A, ZNF277, RPS15AP6, INMT, UBE3D, H2BC21,
AP004289.1, TAS2R18P, SAMD13, RP5-864K19.6, SLC22A25, ZNF543, ZSWIM1, NOA1, CEP70, MRPS30, ANKRD30BL, PLEKHJ1, MRPS21P9, CTD-2540L5.9, EFCAB5, ZNF557, Z97634.3, RP11-395C17.1, H4C16, H2AC13, H2BC3, CLEC2B, MKRN9P, H1-4, H4C6,
PCCA, RP11-106D4.3, H2BC4, RP11-551L14.4, H2AC17, BEST3, SPATA6L, H2BC15, NUDT6, RP1-34B20.21, UGT1A1, RP11-226E21.4, H1-1, H2BC18, MARCKSL1P2, ACSM2B, KLF4P1, AKIP1, H2AC14, ZNF121, H2BC11, PPEF2, RP3-472M2.2, ABHD1, ACSM5,
ZNF250, GSTO2, RP11-705C15.2, H4C8, CD6, RP11-330C7.3, RP11-24B13.2, ABCA10, H2BC12L, SLC2A3P4, C16orf54, ZNF563, ARL17B, SPAG16, PATL2, RP11-384L8.2, RP11-467I20.4, RETREG3, H2BC5, RP11-106E7.1, EML2, H4C5, NPM1P11, HMGB1P23, ASPA,
RP11-44D5.1, CLPS, DSG3, CTB-50L17.14, PPM1D, H2AC6, AFG2A, LHFPL5, IHO1, RP11-507M3.1, POTEG, APLF, GPR18, H4C2, NOTCH2NLA, PLLP, SLC28A2, SPATA7, SLC25A51, MLYCD, ZNF208, PLCG2, NEK4, EIF1AD, CCDC169,
CIAO2AP1, TPH2, AC007327.6, PARD6B, H3C12, RP11-320P11.1, GFOD2, RP11-1J11.1, WDR86, ANKLE1, CTB-159G17.4, RP1-102G20.4, RP11-648O15.1, H2AC20, DCLRE1C, TYRO3P, DPY19L2P3, CCNB2P1, EVI2A, HYKK, RP11-2H8.4, RIMBP3C, ANGPTL3, NKPD1, ZNF625,
GJA9, ZNF506, ADAM32, RP11-578F21.1, GPR137C, LCORL, MKRN5P, LSR, CYB5R4, FAM204A, TMEM38B, SENP5, L3MBTL4, ZNF8, C6orf163, MEGF11, TPRG1, RP11-666A8.11, AMN1, TAS2R9, RP13-461N9.2, SLC1A6, H2AC21, LIN7C, BICDL1,
ZNF124, MAPK9, RP11-98J23.1, TMEM78, ZNF71, TRAJ5, RP11-410C4.2, PCNAP1, AC007040.11, AC005086.3, AC074375.1, HLA-Z, ELOBP4, GLRA3, MTPAP, PCDHGB8P, FLVCR1, RP3-453I5.2, RP4-777G9.1, H2AC7, RP11-17G11.1, TRMT44, RAB37, HSPA8P19, NDUFB4P1,
OR52D1, ILF2P1, ZNF460, RP11-176H8.1, RGS17P1, ZNF426, H4C4, INSIG1, SNRPGP18, RAB9A, APOL4, ZPR1, H1-5, IZUMO1, ATP6V0D2, RP11-272L13.2, RP11-307N16.6, AC003989.4, PLEKHA5, RTEL1P1, COX6CP15, HSBP1P1, DLEU1, PCDHGA8, DIP2C-AS1,
GPR22, CTD-2008O4.1, CTC-422A18.1, STON2, XPNPEP3, ANKAR, ARIH2OS, SLC25A47P1, RP11-3K24.3, IBA57, RP11-201O14.1, MEIOC, FCGR2A, DNAJA2, SPECC1, PLSCR2, EML6, NBPF19, CCL16, MDM2, EFCAB12, RP11-277I20.2, RTL1, AC084290.2, TIMM29,
FUT2, LYPLAL1, HTR3B, RP11-420B22.2, ZNF586, IGHV2-5, RP11-272L13.4, BRAP, LARP4P, CHCHD4P5, OR10AA1P, FAM204CP, ZNF544, IGKV1-5, SMAD2, RP11-154D3.1, ZNF442, ERVFRD-1, SMG1P5, SCG3, DNAI4, RP11-351O1.4, TAS2R8, H2AC15, RP11-368J21.3
